Organism: Rattus norvegicus
Source: Rat Genome Database disease ontology annotations
Evidence codes: ISO sequence orthology

Genes annotated directly (1):
- Ctns (cystinosin, lysosomal cystine transporter): ISO from ClinVar PMID:12204010

Disease: Infantile Nephropathic Cystinosis
Identifier: DOID:9002476
Parent terms: is a cystinosis
